Swr1 complex
Homo sapiens, Gene Ontology annotations

A multisubunit protein complex that is involved in chromatin remodeling. It is required for the incorporation of the histone variant H2AZ into chromatin. In S. cerevisiae, the complex contains Swr1p, a Swi2/Snf2-related ATPase, and 12 additional subunits.

Identifier: GO:0000812
Synonyms: SWR-C
Parent terms: is a histone deacetylase complex; is a INO80-type complex; part of nuclear chromosome
Aspect: cellular component
Evidence codes: IBA biological aspect of ancestor; IDA direct assay; IEA electronic annotation

Genes annotated directly (11):
- ANP32E (acidic nuclear phosphoprotein 32 family member E): part of, IDA PMID:24463511
- ING3 (inhibitor of growth family member 3): part of, IDA PMID:24463511
- ACTR6 (actin related protein 6): part of, IDA PMID:30337683; IBA
- EP400 (E1A binding protein p400): part of, IDA PMID:24463511; IBA
- KAT5 (lysine acetyltransferase 5): part of, IDA PMID:24463511
- EP400P1 (EP400 pseudogene 1): part of, IDA PMID:36328277
- TRRAP (transformation/transcription domain associated protein): part of, IDA PMID:24463511
- RUVBL2 (RuvB like AAA ATPase 2): part of, IDA PMID:24463511; IDA PMID:30337683; IBA
- RUVBL1 (RuvB like AAA ATPase 1): part of, IDA PMID:24463511; IDA PMID:30337683; IBA
- SRCAP (Snf2 related CREBBP activator protein): part of, IDA PMID:16634648; IDA PMID:17617668; IDA PMID:30337683; IBA; 1 more
- BRD8 (bromodomain containing 8): part of, IDA PMID:24463511

Genes annotated directly: part of, IBA (4):
CFDP1, DMAP1, VPS72, ZNHIT1
